Organism: Homo sapiens
Source: Enrichr library Rummagene transcription factors
Set type: gene sets mined from supplementary tables of open-access papers
Resource: https://rummagene.com/

Genes (418):
ABCC12 ACRV1 ACTN2 ACVR1C ADAD1 AGBL4 AGMO AKR1C1 AKR1C2 AKR1C3 AKR1C4 ALPG ALPI ALPP ALS2CL ANKFN1 ARC ARHGAP25 ARHGEF33 ART3 ASB9 ASZ1 BANK1 BDKRB1 BEST1
BHMT2 BMPER BOD1 BOD1L2 BRDT BTBD18 C1QTNF9 C1QTNF9B CALN1 CAPN6 CATSPERT CBLN1 CCDC169 CCDC89 CCNA1 CD38 CD96 CDH12 CES1 CES1P1 CFHR3 CFHR4 CHL1 CHMP4C CIDEB
CLDN16 CLDN19 CLEC2L CLVS1 CMYA5 CNTN5 COL28A1 COL4A4 COX7B2 CRACDL CRHBP CSMD1 CSTA CT55 CTAG1A CTAG1B CTCFL CTHRC1 CTSZ CXCL1 CXCL2 CXCL3 CYP2C18 CYP2C19 CYP2C9
CYP3A5 CYP4F3 DAPP1 DAZ1 DAZ2 DAZ3 DAZ4 DAZL DCAF12L1 DCAF12L2 DCAF4 DCAF4L1 DCAF4L2 DCAF8L1 DCAF8L2 DDC DDN DDX4 DDX43 DHRS2 DMGDH DMRTB1 DNAH3 DNAH8 DNAJA4
DPEP3 DQX1 DSC1 DSC3 DSG3 DYNC1I1 EFHB EID3 ENPEP ESR1 FAM3B FAM50B FES FLT1 FMR1NB FOXF2 FOXL2 FRG2 FRG2B FRG2C FSTL4 FSTL5 FTH1P19 FTHL17 GABRA3
GABRE GABRG1 GABRG2 GABRR1 GASK1A GBP1 GBP2 GBP3 GDA GDF6 GDPD4 GJA4 GLB1L3 GLDN GPAT2 GPR141 GRIN2C GSTM1 GSTM5 GTSF1 GYPA GYPB GYPE H2AB1 H2AB2
H2AB3 HAAO HACD4 HAPLN1 HCLS1 HDC HDGFL1 HORMAD1 HOXD13 HPDL HSD17B13 HSF4 HTR2C HYAL4 IAPP IGSF10 IHO1 IL1A IL31RA INSL6 IRAG2 ISLR ITGBL1 KCNE3 KCNE4
KCNH5 KCNJ16 KCNMA1 KHDC1 KHDC1L KLHL31 KRT8 KYNU LAMA3 LAPTM5 LAYN LDHAL6A LDHAL6B LHFPL1 LNX1 LRRC61 LRRTM4 LTBR LVRN LXN MAEL MAGEA1 MAGEA10 MAGEA11 MAGEA12
MAGEA2 MAGEA2B MAGEA3 MAGEA4 MAGEA6 MAGEA8 MAGEA9 MAGEA9B MAGEB1 MAGEB2 MAGEB4 MAGEB6 MAGEB6B MAGEC2 MALRD1 MBD3L2 MBD3L2B MBD3L3 MBD3L4 MBD3L5 MEI1 MEI4 MGAM MICA MICB
MOCOS MORC1 MOV10L1 MROH2A MSR1 MUC15 MX1 MX2 MYO18B MYO7B NECTIN4 NFE2L3 NKAPL NLRP1 NME8 NPFFR2 NR5A1 NTS NXF2 NXF2B OR3A1 OR4A5 OR4A8 OR8A1 OSR2
OVCH2 PARVB PASD1 PAX8 PDCL2 PECAM1 PEX5L PIK3CG PIWIL2 PNLDC1 PNMA3 PNMA5 POU5F1 POU5F1B POU6F2 PPP1R1C PPP4R3C PRDM1 PRDM7 PRDM9 PRKG2 PROK2 PRPH2 PRR23A PRR23B
PRR23C PSD2 PTH2R PTPN20 PTPRN RANBP2 RASGEF1A RASGRF1 RASGRP3 RBM46 RBMXL2 REG1A REG1B RFPL1 RFPL2 RFPL3 RFPL4A RFPL4AL1 RFPL4B RHBDF2 RHOXF1 RNF17 RNLS RPL10L RUNX1
SCIN SDR42E1 SELPLG SEZ6L SGIP1 SH3RF3 SHOC1 SIX2 SLC13A4 SLC25A31 SLC26A7 SLC26A9 SLC2A5 SLC30A8 SLC34A2 SLC35F4 SLC38A4 SLC5A12 SLC5A4 SLCO1A2 SLCO1B1 SLCO1B3 SLCO1B7 SLCO6A1 SLFN5
SOX30 SPATA22 SPATA6L SPESP1 SPINK5 SSX1 SSX2 SSX2B SSX3 SSX4 SSX4B SSX5 SSX6P SSX7 SSX8P SSX9P STK32A STUM SYCE1 SYCP3 TAC1 TAF1 TAF1L TC2N TCP11
TCP11X2 TDRD1 TDRD12 TDRD6 TDRD9 TEX101 TEX11 TEX55 TFDP1 TFDP3 TGIF2LX TGIF2LY TKTL1 TKTL2 TM6SF1 TMBIM1 TMEM207 TNFRSF10A TNFRSF10B TNFRSF10C TNFRSF10D TP63 TP73 TPTE TPTE2
TRDN TRIM43 TRIM43B TRIM49 TRIM49B TRIM49C TRIM49D1 TRIM49D2 TRIM51 TRIM51G TRIM60 TRIM64 TRIM64B TRIM64C TRIM77 TRPM6 TSHZ3 TSPYL1 TSPYL5 TSPYL6 TTN TUBA3C TUBA3D TYRP1 UBQLNL
UGT2B10 UGT2B11 UGT2B15 UGT2B17 UGT2B28 UGT2B4 UGT2B7 VAMP5 XCL1 XCL2 ZFP57 ZNF107 ZNF208 ZNF729 ZNF880 ZNF91 ZNF99 ZSCAN4

Gene list: PMC6639357-41467 2019 11150 MOESM4 ESM.xlsx-SupTab1 Activated Genes diffex-Supplementary Data 1 Fold Change And P-Value Of All Activated Protein Coding Genes Upon DNMT1-KO DNMT1
Study: PMC6639357
